# PD242706

Organism: Homo sapiens
Source: Probes & Drugs

Targets (4):
- PHKA2 (phosphorylase kinase regulatory subunit alpha 2): biochemical pActivity 4.55
- RAB9A (RAB9A, member RAS oncogene family): biochemical pActivity 5.45
- SMN1 (survival of motor neuron 1, telomeric): biochemical pActivity 4.7
- TP53 (tumor protein p53): biochemical pActivity 4.7
